# PMC3205612__F1

Organism: Homo sapiens
Source: Harmonizome dataset PFOCR Pathway Figure Associations 2023
Set type: pathway

Interplay between autophagy and intracellular pathogens (Pathway Figure Optical Character Recognition, )

Genes (7):
- ATG14 (autophagy related 14)
- IFNG (interferon gamma)
- MTOR (mechanistic target of rapamycin kinase)
- MVP (major vault protein)
- ULK1 (unc-51 like autophagy activating kinase 1)
- ULK2 (unc-51 like autophagy activating kinase 2)
- VASP (vasodilator stimulated phosphoprotein)

Study: PMC3205612
Link: https://pfocr.wikipathways.org/figures/PMC3205612__F1.html
